Set: glomerular basement membrane
Species: Danio rerio
Database: FishEnrichr library Phenotype GeneRIF Predicted zscore
Set type: genes predicted for the term from their co-expression with genes already linked to it

Genes (88):
ackr3b, amotl2a, angptl2b, cav1, cavin1b, ccdc80, cd2ap, cdon, cemip2, col12a1b, col18a1a, col1a1a, col1a1b, creb3l2, csnk1da, dock1, dpt, dusp6, erbb2, fgfr1a, flii, flncb, fn1b, foxc1a, foxc1b,
gata5, grhl1, hapln1a, hsp90aa1.1, igf2b, il6st, ism1, itga5, itga6b, itgav, itgb1a, itgb3a, itpr3, jag1b, jam3b, jdp2b, jupa, kank2, kdm6ba, kdm6bb, kitlga, krt8, lama5, ltbp3, lum,
macf1a, mmp14a, mmp15a, mmp2, mvp, myo18ab, myo1cb, net1, notch2, ntn2, osr1, pard6gb, pdgfra, pdgfrb, piezo1, pkd2, plod1a, plxnb2a.1, ppp2r3a, prdm5, prickle1a, rock2a, sdc4, serpine1, sparc,
stat3, sulf1, svep1, tbx18, tcf21, tfap2c, tgfb3, tnnt2a, tp63, unc45b, vclb, wls, yap1
